Organism: Rattus norvegicus
Source: Reactome, Enrichment Map gene sets
Note: members projected from human orthologs

Genes (35):
Lox, Ltbp4, Mfap5, Tgfb3, Loxl1, Fbln5, Bmp2, Ltbp3, Itgb8, Itgav, Gdf5, Tgfb1, Bmp7, Fbln2, Vtn, Fbn1, Loxl4, Eln, Bmp10, Loxl2, Efemp2, Tgfb2, Itga5, Ltbp1, Itgb5,
Itgb3, Itgb6, Loxl3, Mfap4, Bmp4, Furin, Itgb1, Itga8, Ltbp2, Mfap2

Pathway: Elastic fibre formation
Identifier: 10186023
